# Aristolochic acid 

Organism: Rattus norvegicus
Source: miEAA, SM2miR mature

microRNAs (18):
rno-miR-296-5p, rno-miR-103-3p, rno-miR-182, rno-miR-192-5p, rno-miR-10a-5p, rno-miR-122-5p, rno-miR-34a-5p, rno-miR-320-3p, rno-miR-206-3p, rno-miR-140-5p, rno-miR-183-5p, rno-miR-10b-5p, rno-miR-15b-5p, rno-miR-194-5p, rno-miR-21-5p, rno-miR-107-3p, rno-miR-378a-5p, rno-miR-30e-5p
